# ZNF821 (zinc finger protein 821)

Organism: Homo sapiens
Source: ChEA3 tissue library, endocrine glands
Content: genes co-expressed with the factor in samples of this tissue

Co-expressed genes (300):
C2orf42, SAP30BP, C19orf73, LNP1, RNF39, ATP6V1G2, NR1I2, SF3B4, FIZ1, HNRNPA0, NTF4, AF196972.4, TEX22, RPL23AP49, DHH, C12orf42, RP11-386M24.4, AK8, RP4-800M22.1, UBXN1, CTC-432M15.3, RP11-481A20.10, ATG13, RP11-413E6.11, CLEC20A,
LYLDT1, CTD-2554C21.1, TIMM22, TREHP1, ARID3C, GEMIN8, TRGV7, ZNF319, SPACDR, RPL23AP88, AC005102.1, POU5F1P2, OR2H1, KCNMB3P1, RHOXF1P2, RP11-298A10.1, MED30, RP11-218F4.2, ALG12, CETN4P, HNRNPA3P11, RP11-141C7.3, SYCN, MRPL9, FAM27D1,
FCF1P3, CDC37, FMO8P, RPL3P13, RPL12P2, RP11-1217F2.1, CLEC18C, C17orf107, IRX2-DT, RP11-451M19.2, IL17B, C1orf54, RP11-61F5.1, RP11-321A17.3, RPL23AP60, AC024937.6, RP11-498M14.2, RPL21P66, RP11-224O19.5, RPL36AP53, HMGB3P22, RPL23AP67, RP11-430C1.2, STARD6, RPS3AP50,
RPL30P3, VN2R10P, DDX1, MED28P4, PDCD5P2, USP12PX, RP11-963H1.1, TBL3, RP1-249H1.3, DNAJB12, RP4-641G12.3, RP11-478C6.5, RP11-578F21.3, ELOCP2, RP11-2H8.4, ANKRD34A, HNRNPCP8, PRAMEF17, PLET1, UPRT, TCEAL3, HCRTR1, SOX18, SF3A1, PPP1R11,
MCFD2P1, RPS3AP40, RPL7P55, RPS27P20, MEIOSIN, RP3-461P17.6, PSMC1P6, BCAP31P1, RP11-45P15.2, AP1M2, SPCS2P3, MTND5P21, BIK, RP11-163E9.1, AC007390.4, RP11-293D9.2, HSPE1P23, TRMT112P6, RPL23AP27, OSTCP5, CPTP, AHCYP3, RP5-849L7.1, RP11-4M23.7, RPL12P5,
RP11-484D4.3, RP11-219H23.1, RPS3AP42, HMGN2P41, RP11-166N6.1, ZNF72BP, RP11-453D16.1, BCRP4, RPL23P10, HMGB1P26, SAMD10, RP11-616L12.4, HIGD1AP3, RP11-147I11.1, ZAR1L, RP11-364B14.3, RP11-560I19.2, CTC-425K20.1, GARIN5A, RPL26P31, F8A1, RPS20P1, RSL24D1P11, RARA, RP11-552E4.2,
RP11-337C18.4, SNRPCP6, AP1B1P1, FBXL14, RP11-136H13.2, DIPK1A, BEX5, MTCO3P11, MTND6P19, RP3-509I19.6, RP11-216N21.1, RPL15P21, TMEM256P2, U91328.2, RP11-574M7.2, RPSAP33, RPLP2P1, MMP23B, HIGD1AP14, RAD51AP1P1, RPL32P34, R3HDM2P2, SNRPGP5, RP11-428L21.2, CICP18,
RP1-212G6.4, AC003006.7, CTD-2299E8.1, IMMP2L, NFKBIL1, EGLN3P1, MOB2, RPL10AP5, FOXJ2, RP13-128O4.3, HK2P1, AGPAT1, TBX21, RP11-432B6.1, RPL21P136, TNFSF12, AGTRAP, MEIG1, RPL23AP23, PMF1, SEC14L2, AC009502.1, GNL1, ATF1, EXOSC1,
HMGB1P18, HIRIP3, DNASE2, RP11-522B15.1, CTD-2315A10.1, TRPC1, RAB11AP1, RPSAP55, POLDIP3, RP11-18B16.1, ZGPAT, EEF1AKMT1, CH17-39B16.1, DNAL4, MSL3B, GJA6P, RABGGTA, RAB4A, HMGN4, APOC4, KLHL1, EMD, LSM3P5, SLU7, PATZ1,
ANKRD35, RP11-1109M24.13, FBRS, FAM167B, AURKAP1, RP11-561N12.2, ATP6V1G2-DDX39B, CTB-47B11.1, RP11-536C10.12, METTL1, PRCC, CROCCP4, RP11-568J23.1, CHST8, RP11-849F2.7, RPL30P14, MTND5P14, GPR27, RFESD, OR1J1, DTX3, SLC16A11, NECTIN4, LYG1, ZNF777,
TTC33, CNKSR1, C10orf62, RPSAP25, CLEC4A, RPSAP57, ARMCX5, CLDND2, COQ8B, MRPL50P4, TCF15, RAB11B, RP11-689J19.1, HES1, RP11-106J23.1, C12orf57, PAXX, PPDPF, ARMCX6, RPL18P11, RAB25, TBCAP2, INO80B-WBP1, AC073063.10, SF3A2,
RP11-98E6.1, EFCAB7, ADK, BCL9, AC127070.1, MED28P8, CCR10, RP11-267M23.6, GON7, EIF1AX, ADGRL1, DDAH2, RP11-480G7.2, IST1, SBDS, BOK, RP11-374M1.10, TICAM1, FAAH2, RBM14-RBM4, RP11-483K5.2, AL022237.3, AC055733.1, WBP1, SYT2
